Phenotype: resistance to chemicals: decreased (isonicotinamide)
Species: Saccharomyces cerevisiae S288C
Database: Saccharomyces Genome Database phenotype annotations
Parent terms: is a resistance to chemicals: decreased

Genes whose perturbation gives this phenotype (341):
- AAC1: null, systematic mutation set, SC PMID:41539564
- AAD6: null, systematic mutation set, SC PMID:41539564
- ADE1: null, systematic mutation set, SC PMID:41539564
- ADE4: null, systematic mutation set, SC PMID:41539564
- ADE57: null, systematic mutation set, SC PMID:41539564
- ADE6: null, systematic mutation set, SC PMID:41539564
- ADK1: null, systematic mutation set, SC PMID:41539564
- AIM11: null, systematic mutation set, SC PMID:41539564
- AIM34: null, systematic mutation set, SC PMID:41539564
- AIM4: null, systematic mutation set, SC PMID:41539564
- ALE1: null, systematic mutation set, SC PMID:41539564
- ALF1: null, systematic mutation set, SC PMID:41539564
- ANP1: null, systematic mutation set, SC PMID:41539564
- APL6: null, systematic mutation set, SC PMID:41539564
- ARG82: null, systematic mutation set, SC PMID:41539564
- ARL1: null, systematic mutation set, SC PMID:41539564
- ARL3: null, systematic mutation set, SC PMID:41539564
- ARO1 (pentafunctional protein ARO1p): null, systematic mutation set, SC PMID:41539564
- ARP5: null, systematic mutation set, SC PMID:41539564
- ARP8: null, systematic mutation set, SC PMID:41539564
- ATG1 (serine/threonine protein kinase ATG1): null, systematic mutation set, SC PMID:41539564
- ATG20: null, systematic mutation set, SC PMID:41539564
- ATP1: null, systematic mutation set, SC PMID:41539564
- BDF1: null, systematic mutation set, SC PMID:41539564
- BEM2 (GTPase-activating protein BEM2): null, systematic mutation set, SC PMID:41539564
- BEM4: null, systematic mutation set, SC PMID:41539564
- BNA1: null, systematic mutation set, SC PMID:41539564
- BNI1: null, systematic mutation set, SC PMID:41539564
- BNI4 (Bni4p): null, systematic mutation set, SC PMID:41539564
- BRE5: null, systematic mutation set, SC PMID:41539564
- BUB3 (Bub3p): null, systematic mutation set, SC PMID:41539564
- BUD25: null, systematic mutation set, SC PMID:41539564
- BUD3: null, systematic mutation set, SC PMID:41539564
- BUD32: null, systematic mutation set, SC PMID:41539564
- BUR2: null, systematic mutation set, SC PMID:41539564
- CAF40: null, systematic mutation set, SC PMID:41539564
- CAL4: null, systematic mutation set, SC PMID:41539564
- CAX4: null, systematic mutation set, SC PMID:41539564
- CBS2: null, systematic mutation set, SC PMID:41539564
- CDC10: null, systematic mutation set, SC PMID:41539564
- CDC40: null, systematic mutation set, SC PMID:41539564
- CDC50: null, systematic mutation set, SC PMID:41539564
- CHP1: null, systematic mutation set, SC PMID:41539564
- CIN2: null, systematic mutation set, SC PMID:41539564
- CKB2: null, systematic mutation set, SC PMID:41539564
- CLA4: null, systematic mutation set, SC PMID:41539564
- COG5: null, systematic mutation set, SC PMID:41539564
- COG7: null, systematic mutation set, SC PMID:41539564
- COS10: null, systematic mutation set, SC PMID:41539564
- COS6: null, systematic mutation set, SC PMID:41539564
- COX10: null, systematic mutation set, SC PMID:41539564
- COX15: null, systematic mutation set, SC PMID:41539564
- CTF18: null, systematic mutation set, SC PMID:41539564
- CTI6: null, systematic mutation set, SC PMID:41539564
- CTK1: null, systematic mutation set, SC PMID:41539564
- CTK3: null, systematic mutation set, SC PMID:41539564
- CVM2 (Cvm2p): null, systematic mutation set, SC PMID:41539564
- CYK3: null, systematic mutation set, SC PMID:41539564
- CYS4: null, systematic mutation set, SC PMID:41539564
- DAL82: null, systematic mutation set, SC PMID:41539564
- DBF2: null, systematic mutation set, SC PMID:41539564
- DBP7: null, systematic mutation set, SC PMID:41539564
- DEF1: null, systematic mutation set, SC PMID:41539564
- DHH1: null, systematic mutation set, SC PMID:41539564
- DIA2: null, systematic mutation set, SC PMID:41539564
- DNM1: null, systematic mutation set, SC PMID:41539564
- DSK2: null, systematic mutation set, SC PMID:41539564
- EDE1: null, systematic mutation set, SC PMID:41539564
- ELP3: null, systematic mutation set, SC PMID:41539564
- ELP4: null, systematic mutation set, SC PMID:41539564
- ELP6: null, systematic mutation set, SC PMID:41539564
- ERG4: null, systematic mutation set, SC PMID:41539564
- FEN2: null, systematic mutation set, SC PMID:41539564
- FIG2: null, systematic mutation set, SC PMID:41539564
- FLO11: null, systematic mutation set, SC PMID:41539564
- FMP10: null, systematic mutation set, SC PMID:41539564
- FUR4: null, systematic mutation set, SC PMID:41539564
- FYV10: null, systematic mutation set, SC PMID:41539564
- GAL11: null, systematic mutation set, SC PMID:41539564
- GAS1: null, systematic mutation set, SC PMID:41539564
- GIN4 (protein kinase GIN4): null, systematic mutation set, SC PMID:41539564
- GIS2: null, systematic mutation set, SC PMID:41539564
- GLN3: null, systematic mutation set, SC PMID:41539564
- GLY1: null, systematic mutation set, SC PMID:41539564
- GND1: null, systematic mutation set, SC PMID:41539564
- GOS1: null, systematic mutation set, SC PMID:41539564
- GRS1: null, systematic mutation set, SC PMID:41539564
- GSH2: null, systematic mutation set, SC PMID:41539564
- GTR1: null, systematic mutation set, SC PMID:41539564
- GTR2: null, systematic mutation set, SC PMID:41539564
- GTT2: null, systematic mutation set, SC PMID:41539564
- GUF1: null, systematic mutation set, SC PMID:41539564
- GYP1: null, systematic mutation set, SC PMID:41539564
- HAC1 (transcription factor HAC1): null, systematic mutation set, SC PMID:41539564
- HCH1: null, systematic mutation set, SC PMID:41539564
- HOF1 (formin-binding protein HOF1): null, systematic mutation set, SC PMID:41539564
- HOM2: null, systematic mutation set, SC PMID:41539564
- HOM3 (aspartate kinase): null, systematic mutation set, SC PMID:41539564
- HPR1: null, systematic mutation set, SC PMID:41539564
- HTL1: null, systematic mutation set, SC PMID:41539564
- HTZ1: null, systematic mutation set, SC PMID:41539564
- IES2: null, systematic mutation set, SC PMID:41539564
- IES6 (Ies6p): null, systematic mutation set, SC PMID:41539564
- IKI3: null, systematic mutation set, SC PMID:41539564
- IMP1: null, systematic mutation set, SC PMID:41539564
- IPK1: null, systematic mutation set, SC PMID:41539564
- IRA2 (Ras GTPase activating protein IRA2): null, systematic mutation set, SC PMID:41539564
- IRS4: null, systematic mutation set, SC PMID:41539564
- ISA1: null, systematic mutation set, SC PMID:41539564
- ISA2: null, systematic mutation set, SC PMID:41539564
- KCS1: null, systematic mutation set, SC PMID:41539564
- KRE28: null, systematic mutation set, SC PMID:41539564
- LDB19: null, systematic mutation set, SC PMID:41539564
- LGE1: null, systematic mutation set, SC PMID:41539564
- LRE1: null, systematic mutation set, SC PMID:41539564
- LSM7: null, systematic mutation set, SC PMID:41539564
- LST7: null, systematic mutation set, SC PMID:41539564
- MAG2: null, systematic mutation set, SC PMID:41539564
- MDM20: null, systematic mutation set, SC PMID:41539564
- MDM34: null, systematic mutation set, SC PMID:41539564
- MEH1: null, systematic mutation set, SC PMID:41539564
- MET18: null, systematic mutation set, SC PMID:41539564
- MIC27: null, systematic mutation set, SC PMID:41539564
- MIT1: null, systematic mutation set, SC PMID:41539564
- MLO127: null, systematic mutation set, SC PMID:41539564
- MNN10: null, systematic mutation set, SC PMID:41539564
- MNN11: null, systematic mutation set, SC PMID:41539564
- MOG1: null, systematic mutation set, SC PMID:41539564
- MRPL22: null, systematic mutation set, SC PMID:41539564
- MRPL38: null, systematic mutation set, SC PMID:41539564
- MSB4: null, systematic mutation set, SC PMID:41539564
- MSE1: null, systematic mutation set, SC PMID:41539564
- MSN1: null, systematic mutation set, SC PMID:41539564
- MTF2: null, systematic mutation set, SC PMID:41539564
- MUD2: null, systematic mutation set, SC PMID:41539564
- MYG1: null, systematic mutation set, SC PMID:41539564
- NCS2: null, systematic mutation set, SC PMID:41539564
- NCS6 (Ncs6p): null, systematic mutation set, SC PMID:41539564
- NEJ1: null, systematic mutation set, SC PMID:41539564
- NGG1: null, systematic mutation set, SC PMID:41539564
- NPL6 (Npl6p): null, systematic mutation set, SC PMID:41539564
- NPY1: null, systematic mutation set, SC PMID:41539564
- NUP133: null, systematic mutation set, SC PMID:41539564
- NUP42: null, systematic mutation set, SC PMID:41539564
- OCA5: null, systematic mutation set, SC PMID:41539564
- OCA6: null, systematic mutation set, SC PMID:41539564
- OPI9: null, systematic mutation set, SC PMID:41539564
- OTU1: null, systematic mutation set, SC PMID:41539564
- OXR1: null, systematic mutation set, SC PMID:41539564
- OYE3: null, systematic mutation set, SC PMID:41539564
- PAP2: null, systematic mutation set, SC PMID:41539564
- PCD1: null, systematic mutation set, SC PMID:41539564
- PDX3: null, systematic mutation set, SC PMID:41539564
- PEP3: null, systematic mutation set, SC PMID:41539564
- PET20 (Pet20p): null, systematic mutation set, SC PMID:41539564
- PET54: null, systematic mutation set, SC PMID:41539564
- PEX32: null, systematic mutation set, SC PMID:41539564
- PEX34: null, systematic mutation set, SC PMID:41539564
- PGD1: null, systematic mutation set, SC PMID:41539564
- PHO2: null, systematic mutation set, SC PMID:41539564
- PIN4: null, systematic mutation set, SC PMID:41539564
- PLC1 (phosphatidylinositol phospholipase C): null, systematic mutation set, SC PMID:41539564
- PMS1: null, systematic mutation set, SC PMID:41539564
- PMT1: null, systematic mutation set, SC PMID:41539564
- POR1: null, systematic mutation set, SC PMID:41539564
- PPS1: null, systematic mutation set, SC PMID:41539564
- PRS3 (ribose phosphate diphosphokinase subunit PRS3): null, systematic mutation set, SC PMID:41539564
- PTH4: null, systematic mutation set, SC PMID:41539564
- PXP3: null, systematic mutation set, SC PMID:41539564
- QCR10: null, systematic mutation set, SC PMID:41539564
- QRI7: null, systematic mutation set, SC PMID:41539564
- RAD16: null, systematic mutation set, SC PMID:41539564
- RAD4: null, systematic mutation set, SC PMID:41539564
- RAD5: null, systematic mutation set, SC PMID:41539564
- RAM1: null, systematic mutation set, SC PMID:41539564
- RER1: null, systematic mutation set, SC PMID:41539564
- RGP1: null, systematic mutation set, SC PMID:41539564
- RIC1: null, systematic mutation set, SC PMID:41539564
- RIM8: null, systematic mutation set, SC PMID:41539564
- RML2: null, systematic mutation set, SC PMID:41539564
- RNR1: null, systematic mutation set, SC PMID:41539564
- ROX3: null, systematic mutation set, SC PMID:41539564
- RPE1: null, systematic mutation set, SC PMID:41539564
- RPL12B: null, systematic mutation set, SC PMID:41539564
- RPL19B: null, systematic mutation set, SC PMID:41539564
- RPL1B: null, systematic mutation set, SC PMID:41539564
- RPL20A (60S ribosomal protein eL20 RPL20A): null, systematic mutation set, SC PMID:41539564
- RPL21B: null, systematic mutation set, SC PMID:41539564
- RPL34B: null, systematic mutation set, SC PMID:41539564
- RPL42A: null, systematic mutation set, SC PMID:41539564
- RPP1A: null, systematic mutation set, SC PMID:41539564
- RPS16A: null, systematic mutation set, SC PMID:41539564
- RPS28A: null, systematic mutation set, SC PMID:41539564
- RPS6A: null, systematic mutation set, SC PMID:41539564
- RPS8A: null, systematic mutation set, SC PMID:41539564
- RSA1: null, systematic mutation set, SC PMID:41539564
- RTC2: null, systematic mutation set, SC PMID:41539564
- RTF1: null, systematic mutation set, SC PMID:41539564
- RTG3: null, systematic mutation set, SC PMID:41539564
- RTK1: null, systematic mutation set, SC PMID:41539564
- RTP1: null, systematic mutation set, SC PMID:41539564
- RTR1: null, systematic mutation set, SC PMID:41539564
- RTS1: null, systematic mutation set, SC PMID:41539564
- RTT103: null, systematic mutation set, SC PMID:41539564
- RTT109: null, systematic mutation set, SC PMID:41539564
- RVS161: null, systematic mutation set, SC PMID:41539564
- SDD4: null, systematic mutation set, SC PMID:41539564
- SDH5 (succinate dehydrogenase assembly factor SDH5): null, systematic mutation set, SC PMID:41539564
- SDH7: null, systematic mutation set, SC PMID:41539564
- SEC66: null, systematic mutation set, SC PMID:41539564
- SER1: null, systematic mutation set, SC PMID:41539564
- SER2: null, systematic mutation set, SC PMID:41539564
- SET3: null, systematic mutation set, SC PMID:41539564
- SGF29: null, systematic mutation set, SC PMID:41539564
- SHE4: null, systematic mutation set, SC PMID:41539564
- SHP1: null, systematic mutation set, SC PMID:41539564
- SHR5: null, systematic mutation set, SC PMID:41539564
- SHS1: null, systematic mutation set, SC PMID:41539564
- SIN3: null, systematic mutation set, SC PMID:41539564
- SIN4: null, systematic mutation set, SC PMID:41539564
- SIT4: null, systematic mutation set, SC PMID:41539564
- SKM1: null, systematic mutation set, SC PMID:41539564
- SLA1: null, systematic mutation set, SC PMID:41539564
- SLG1: null, systematic mutation set, SC PMID:41539564
- SLM3: null, systematic mutation set, SC PMID:41539564
- SLM4: null, systematic mutation set, SC PMID:41539564
- SMI1: null, systematic mutation set, SC PMID:41539564
- SNA4: null, systematic mutation set, SC PMID:41539564
- SND3: null, systematic mutation set, SC PMID:41539564
- SNF2: null, systematic mutation set, SC PMID:41539564
- SNF6: null, systematic mutation set, SC PMID:41539564
- SNF7: null, systematic mutation set, SC PMID:41539564
- SNF8: null, systematic mutation set, SC PMID:41539564
- SNO1: null, systematic mutation set, SC PMID:41539564
- SNQ2: null, systematic mutation set, SC PMID:41539564
- SPC72: null, systematic mutation set, SC PMID:41539564
- SPO13: null, systematic mutation set, SC PMID:41539564
- SPT3: null, systematic mutation set, SC PMID:41539564
- SPT4: null, systematic mutation set, SC PMID:41539564
- SRB2: null, systematic mutation set, SC PMID:41539564
- SRB5: null, systematic mutation set, SC PMID:41539564
- SRL1: null, systematic mutation set, SC PMID:41539564
- SRV2 (adenylate cyclase-binding protein): null, systematic mutation set, SC PMID:41539564
- SSD1: null, systematic mutation set, SC PMID:41539564
- SSE1: null, systematic mutation set, SC PMID:41539564
- STB5: null, systematic mutation set, SC PMID:41539564
- STP22: null, systematic mutation set, SC PMID:41539564
- SWA2: null, systematic mutation set, SC PMID:41539564
- SWC5: null, systematic mutation set, SC PMID:41539564
- SWI3: null, systematic mutation set, SC PMID:41539564
- SWI4: null, systematic mutation set, SC PMID:41539564
- SWI6: null, systematic mutation set, SC PMID:41539564
- SWM1: null, systematic mutation set, SC PMID:41539564
- SWR1: null, systematic mutation set, SC PMID:41539564
- TAF14: null, systematic mutation set, SC PMID:41539564
- TAT1: null, systematic mutation set, SC PMID:41539564
- TGS1: null, systematic mutation set, SC PMID:41539564
- THO2: null, systematic mutation set, SC PMID:41539564
- THR4: null, systematic mutation set, SC PMID:41539564
- TIM18: null, systematic mutation set, SC PMID:41539564
- TIR2 (putative GPI-anchored mannoprotein): null, systematic mutation set, SC PMID:41539564
- TLG2: null, systematic mutation set, SC PMID:41539564
- TMA23 (Tma23p): null, systematic mutation set, SC PMID:41539564
- TOM1: null, systematic mutation set, SC PMID:41539564
- TOP1: null, systematic mutation set, SC PMID:41539564
- TOP3: null, systematic mutation set, SC PMID:41539564
- TPM1: null, systematic mutation set, SC PMID:41539564
- TRE1: null, systematic mutation set, SC PMID:41539564
- TRF5: null, systematic mutation set, SC PMID:41539564
- TRM9: null, systematic mutation set, SC PMID:41539564
- TRS33: null, systematic mutation set, SC PMID:41539564
- TRS85: null, systematic mutation set, SC PMID:41539564
- TRX3: null, systematic mutation set, SC PMID:41539564
- TSR2: null, systematic mutation set, SC PMID:41539564
- UBA4: null, systematic mutation set, SC PMID:41539564
- UBP15: null, systematic mutation set, SC PMID:41539564
- UME6: null, systematic mutation set, SC PMID:41539564
- VAC17: null, systematic mutation set, SC PMID:41539564
- VAC8: null, systematic mutation set, SC PMID:41539564
- VAM3: null, systematic mutation set, SC PMID:41539564
- VID22: null, systematic mutation set, SC PMID:41539564
- VID24: null, systematic mutation set, SC PMID:41539564
- VIP1: null, systematic mutation set, SC PMID:41539564
- VPH1: null, systematic mutation set, SC PMID:41539564
- VPS1: null, systematic mutation set, SC PMID:41539564
- VPS20: null, systematic mutation set, SC PMID:41539564
- VPS28: null, systematic mutation set, SC PMID:41539564
- VPS36: null, systematic mutation set, SC PMID:41539564
- VPS41: null, systematic mutation set, SC PMID:41539564
- VPS45: null, systematic mutation set, SC PMID:41539564
- VPS52: null, systematic mutation set, SC PMID:41539564
- VPS54: null, systematic mutation set, SC PMID:41539564
- VPS72: null, systematic mutation set, SC PMID:41539564
- VRP1: null, systematic mutation set, SC PMID:41539564
- WHI3: null, systematic mutation set, SC PMID:41539564
- WSC3: null, systematic mutation set, SC PMID:41539564
- XRN1: null, systematic mutation set, SC PMID:41539564
- YAF9: null, systematic mutation set, SC PMID:41539564
- YBL044W: null, systematic mutation set, SC PMID:41539564
- YBL094C: null, systematic mutation set, SC PMID:41539564
- YBR144C: null, systematic mutation set, SC PMID:41539564
- YCK3: null, systematic mutation set, SC PMID:41539564
- YCX1: null, systematic mutation set, SC PMID:41539564
- YDL118W: null, systematic mutation set, SC PMID:41539564
- YDR203W: null, systematic mutation set, SC PMID:41539564
- YDR278C: null, systematic mutation set, SC PMID:41539564
- YDR417C: null, systematic mutation set, SC PMID:41539564
- YDR537C: null, systematic mutation set, SC PMID:41539564
- YEH1: null, systematic mutation set, SC PMID:41539564
- YEL045C: null, systematic mutation set, SC PMID:41539564
- YER119C-A: null, systematic mutation set, SC PMID:41539564
- YFL013W-A: null, systematic mutation set, SC PMID:41539564
- YGL024W: null, systematic mutation set, SC PMID:41539564
- YGL042C: null, systematic mutation set, SC PMID:41539564
- YGR035C: null, systematic mutation set, SC PMID:41539564
- YGR050C: null, systematic mutation set, SC PMID:41539564
- YGR126W (uncharacterized protein): null, systematic mutation set, SC PMID:41539564
- YHL026C: null, systematic mutation set, SC PMID:41539564
- YIM2: null, systematic mutation set, SC PMID:41539564
- YIR016W: null, systematic mutation set, SC PMID:41539564
- YJL120W: null, systematic mutation set, SC PMID:41539564
- YJL175W: null, systematic mutation set, SC PMID:41539564
- YKL147C: null, systematic mutation set, SC PMID:41539564
- YLR236C: null, systematic mutation set, SC PMID:41539564
- YLR257W: null, systematic mutation set, SC PMID:41539564
- YME1: null, systematic mutation set, SC PMID:41539564
- YML116W-A: null, systematic mutation set, SC PMID:41539564
- YMR031W-A: null, systematic mutation set, SC PMID:41539564
- YMR057C: null, systematic mutation set, SC PMID:41539564
- YND1: null, systematic mutation set, SC PMID:41539564
- YNL120C: null, systematic mutation set, SC PMID:41539564
- YNL170W: null, systematic mutation set, SC PMID:41539564
- YNL205C: null, systematic mutation set, SC PMID:41539564
- YNR061C: null, systematic mutation set, SC PMID:41539564
- YOR072W: null, systematic mutation set, SC PMID:41539564
- YOR105W: null, systematic mutation set, SC PMID:41539564
- YOR238W: null, systematic mutation set, SC PMID:41539564
- YOR309C: null, systematic mutation set, SC PMID:41539564
- YPL102C: null, systematic mutation set, SC PMID:41539564
- YTA12: null, systematic mutation set, SC PMID:41539564
- ZRT1: null, systematic mutation set, SC PMID:41539564
